USP18 (Homo sapiens): relations recorded in curated interaction databases

USP18 interacts with AARSD1 (IntAct) [PMID 25036637]; ATG14 (BioGRID) [PMID 25906440]; BCL2L1 (BioGRID) [PMID 28709980, 33051403]; BECN1 (BioGRID) [PMID 25906440]; CACYBP (IntAct) [PMID 25036637]; CARD11 (BioGRID) [PMID 23825189]; CCAR2 (BioGRID) [PMID 35913115]; CHUK (BioGRID) [PMID 26240016]; CTNNB1 (BioGRID) [PMID 30323974]; DHX9 (BioGRID) [PMID 29285303]; DUSP14 (BioGRID) [PMID 33051403]; EEF1A1 (BioGRID) [PMID 29285303]; EEF1A2 (BioGRID) [PMID 29285303]; EEF2 (BioGRID) [PMID 29285303]; FASN (BioGRID) [PMID 29285303]; FKBP5 (IntAct) [PMID 25036637]; FKBPL (IntAct) [PMID 25036637]; H2BC3 (BioGRID) [PMID 29285303]; H4C1 (BioGRID) [PMID 29285303]; H4C11 (BioGRID) [PMID 29285303]; H4C12 (BioGRID) [PMID 29285303]; H4C13 (BioGRID) [PMID 29285303]; H4C14 (BioGRID) [PMID 29285303]; H4C15 (BioGRID) [PMID 29285303]; H4C16 (BioGRID) [PMID 29285303].
USP18 interacts with H4C2 (BioGRID) [PMID 29285303]; H4C3 (BioGRID) [PMID 29285303]; H4C4 (BioGRID) [PMID 29285303]; H4C5 (BioGRID) [PMID 29285303]; H4C6 (BioGRID) [PMID 29285303]; H4C8 (BioGRID) [PMID 29285303]; H4C9 (BioGRID) [PMID 29285303]; HERC1 (BioGRID) [PMID 26186194]; HTT (IntAct) [PMID 32814053]; HUWE1 (BioGRID) [PMID 29285303]; IFNAR2 (IntAct/BioGRID/HPRD) [PMID 16710296, 27716962, 28165510, 32092142, 35258551]; IKBKB (BioGRID) [PMID 26240016]; IKBKG (IntAct/BioGRID) [PMID 14743216, 26240016]; IRS4 (BioGRID) [PMID 29285303]; ISG15 (IntAct/DIP/BioGRID/HPRD) [PMID 16189514, 25307056, 25416956, 30858391, 31515488, 32296183 and 4 more]; KDM3B (IntAct/BioGRID) [PMID 19615732]; MAP3K7 (BioGRID) [PMID 23825189, 26240016, 28718215, 33051403]; MAVS (BioGRID) [PMID 34016972]; MLF1 (IntAct) [PMID 25036637]; MOV10 (BioGRID) [PMID 22658674]; MYL6 (IntAct/BioGRID) [PMID 19615732]; NME1 (IntAct/BioGRID) [PMID 19615732]; NOTCH1 (BioGRID) [PMID 33051403]; NUDCD3 (IntAct) [PMID 25036637]; NXF1 (BioGRID) [PMID 22658674].
USP18 interacts with PCNA (BioGRID) [PMID 24768535]; PIK3C3 (BioGRID) [PMID 25906440]; PRKDC (BioGRID) [PMID 29285303]; PTGES3L-AARSD1 (IntAct) [PMID 25036637]; RPS27A (DIP/BioGRID) [PMID 25307056, 29285303]; SAMHD1 (BioGRID) [PMID 30068654]; SGTA (IntAct) [PMID 25036637]; SKP2 (IntAct/DIP/BioGRID) [PMID 15342634, 25307056, 30068654, 30858391]; SNAI1 (BioGRID) [PMID 32742193]; SOX9 (BioGRID) [PMID 33694203]; STAT2 (IntAct/BioGRID) [PMID 28165510, 31836668, 32092142, 35258551, 36753016]; STING1 (BioGRID) [PMID 27801882]; STIP1 (IntAct) [PMID 25036637]; SUGT1 (IntAct) [PMID 25036637]; TAB1 (BioGRID) [PMID 23825189, 26240016]; TAB2 (BioGRID) [PMID 23825189]; TMEM14A (IntAct/BioGRID) [PMID 21516116]; TRIM31 (BioGRID) [PMID 34016972]; TRIM54 (BioGRID) [PMID 22626734]; TTC1 (IntAct) [PMID 25036637]; TUBB3 (BioGRID) [PMID 29285303]; TWIST1 (BioGRID) [PMID 32368392]; UBA52 (DIP) [PMID 25307056]; UBB (DIP) [PMID 25307056]; UBC (IntAct/DIP) [PMID 25307056].
USP18 interacts with USP41P (BioGRID) [PMID 19615732, 26186194, 28514442, 33961781]; UVRAG (BioGRID) [PMID 25906440, 30686098]; ZDHHC17 (IntAct/BioGRID) [PMID 24705354]; ZEB1 (BioGRID) [PMID 34743935].